peroxisomal disease
Xenopus laevis, Alliance of Genome Resources disease annotations

An inherited metabolic disorder that involves peroxisome malfunction.

Identifier: DOID:906
Synonyms: General Peroxisomal Dysfunction; general peroxisomal dysfunctions; Multiple Peroxisomal Dysfunction; Multiple Peroxisomal Dysfunctions; Peroxisomal Disorder; Peroxisomal Disorders
Parent terms: is a inherited metabolic disorder
Child terms with annotated genes: mevalonic aciduria (7); peroxisomal acyl-CoA oxidase deficiency (2); alpha-methylacyl-CoA racemase deficiency (1); Mitchell syndrome (2); peroxisomal biogenesis disorder (26); retinal dystrophy with leukodystrophy (1); D-bifunctional protein deficiency (1); congenital bile acid synthesis defect 4 (1); glutaric acidemia type 3 (1); Refsum disease (4); adrenoleukodystrophy (10); rhizomelic chondrodysplasia punctata (7); acatalasia (5)
Evidence codes: IEA electronic annotation

Associated genes (2):
- phyh.L (phytanoyl-CoA 2-hydroxylase L homeolog): implicated via orthology, IEA based on PHYH (Hsa)
- phyh.S (phytanoyl-CoA 2-hydroxylase S homeolog): implicated via orthology, IEA based on PHYH (Hsa)

Further genes annotated to more specific terms (57):
- sugct.L (succinyl-CoA:glutarate-CoA transferase L homeolog)
- amacr.L (alpha-methylacyl-CoA racemase L homeolog)
- tnf.S (tumor necrosis factor S homeolog)
- agps.L (alkylglycerone phosphate synthase L homeolog)
- ndrg1.S (N-myc downstream regulated 1 S homeolog)
- scp2.S (sterol carrier protein 2 S homeolog)
- pex6.S (peroxisomal biogenesis factor 6 S homeolog)
- pex1.L (peroxisomal biogenesis factor 1 L homeolog)
- acox1.S (acyl-CoA oxidase 1, palmitoyl S homeolog)
- scp2.L (sterol carrier protein 2 L homeolog)
- pex2.L (peroxisomal biogenesis factor 2 L homeolog)
- pex11b.S (peroxisomal biogenesis factor 11 beta S homeolog)
- nr5a1.L (nuclear receptor subfamily 5 group A member 1 L homeolog)
- nr5a1.S (nuclear receptor subfamily 5 group A member 1 S homeolog)
- mvk.L (mevalonate kinase L homeolog)
- pex19.L (peroxisomal biogenesis factor 19 L homeolog)
- cat.3.S (catalase, gene 3 S homeolog)
- crp.L (C-reactive protein, pentraxin-related L homeolog)
- abcd1.S (ATP binding cassette subfamily D member 1 S homeolog)
- cat.2.S (catalase, gene 2 S homeolog)
- mmp9.S (matrix metallopeptidase 9 gene 1 S homeolog)
- agps.S (alkylglycerone phosphate synthase S homeolog)
- pex14.L (peroxisomal biogenesis factor 14 L homeolog)
- tnf.L (tumor necrosis factor L homeolog)
- pex12.S (peroxisomal biogenesis factor 12 S homeolog)
- gnpat.S (glyceronephosphate O-acyltransferase S homeolog)
- pex10.S (peroxisomal biogenesis factor 10 S homeolog)
- cat.L (catalase, gene 1 L homeolog)
- acbd5.L (acyl-CoA binding domain containing 5 L homeolog)
- crp.2.L (C-reactive protein, pentraxin-related, gene 2 L homeolog)
- acox1.L (acyl-CoA oxidase 1, palmitoyl L homeolog)
- pex16.S (peroxisomal biogenesis factor 16 S homeolog)
- gnpat.L (glyceronephosphate O-acyltransferase L homeolog)
- pex14.S (peroxisomal biogenesis factor 14 S homeolog)
- mmp2.S (matrix metallopeptidase 2 S homeolog)
- mmp9.2.L (matrix metallopeptidase 9 gene 2 L homeolog)
- far1.L (fatty acyl-CoA reductase 1 L homeolog)
- far1.S (fatty acyl-CoA reductase 1 S homeolog)
- pex10.L (peroxisomal biogenesis factor 10 L homeolog)
- cat.2.L (catalase, gene 2 L homeolog)
- hsd17b4.L (hydroxysteroid (17-beta) dehydrogenase 4 L homeolog)
- abcd1.L (ATP binding cassette subfamily D member 1 L homeolog)
- pex19.S (peroxisomal biogenesis factor 19 S homeolog)
- mmp9.2.S (matrix metallopeptidase 9 gene 2 S homeolog)
- pex3.L (peroxisomal biogenesis factor 3 L homeolog)
- pex5.S (peroxisomal biogenesis factor 5 S homeolog)
- cat.3.L (catalase, gene 3 L homeolog)
- pex11b.L (peroxisomal biogenesis factor 11 beta L homeolog)
- crp.4.L (C-reactive protein, pentraxin-related, gene 4 L homeolog)
- ndrg1.L (N-myc downstream regulated 1 L homeolog)
- pex13.L (peroxisomal biogenesis factor 13 L homeolog)
- pex1.S (peroxisomal biogenesis factor 1 S homeolog)
- acsbg1.L (acyl-CoA synthetase bubblegum family member 1 L homeolog)
- abcd3.S (ATP binding cassette subfamily D member 3 S homeolog)
- pex26.L (peroxisomal biogenesis factor 26 L homeolog)
- crp.2.S (C-reactive protein, pentraxin-related, gene 2 S homeolog)
- pex12.L (peroxisomal biogenesis factor 12 L homeolog)
